Organism: Homo sapiens
Source: ChEA3 tissue library, hematopoietic
Content: genes co-expressed with the factor in samples of this tissue

Co-expressed genes (300):
RP11-415I12.2, PCDHB6, RGS5, NRCAM, TBX3, MAP1B, ELAVL4, HAND2, ADAMTS19, PHYHIPL, CLVS2, FAM163B, PHOX2A, MYCN, ODAM, MARCHF11, STMN2, DDC, CH17-140K24.5, HOXC5, MAB21L1, HMX1, HRH3, L1CAM, NEFL,
LGR5, TRIM67, TAGLN3, MAP2, CPLX2, GPR50, GAP43, VIP, CNTFR, MEX3A, FAM167A, SNAP91, SHC3, TLX2, CEND1, MAB21L2, SLC18A3, SCG2, ADAMTS9, PTN, PRPH, KIF5C, SYNPO2, PCDHA12, NEFM,
INA, TH, CHRM2, TFAP2B, DOK4, CHST8, RP11-656G20.1, RET, PRSS12, UNC5B, DPYSL4, PCDHA8, PHF21B, ST8SIA2, SYN2, TBX2, HOXC4, TPBGL, GNAO1, MTUS1, SCGN, PLPPR5, UNC5C, NSG2, HOXC8,
NES, TUBB2B, AC009014.3, PCDHB4, CHGA, FABP6, NMNAT2, CDK5R2, TUB, IGSF9B, NKAIN1, SLITRK6, SFRP1, CACNG7, SRRM3, PCDHA11, GRIA2, PHOX2B, SCRT2, FAIM2, CELF3, ANK2, INSM2, RTL5, COL26A1,
CNTN2, KIF26B, CCND1, INSRR, PDZD4, UCHL1, AC009336.19, IGFBPL1, KIF21A, TCEAL7, RIMS4, RBFOX2, PFN2, HOXD4, RIMBP2, SNAP25, PCDHA2, ASCL1, VAX2, HOXD9, ACSBG2, RP11-655M14.14, RP11-299A16.1, ZCCHC13, RP3-450M14.1,
ZNRF2P3, DQX1, RP11-170L3.2, POM121L12, SSU72L3, OLFM2, CYP46A4P, RNGTTP1, RP11-323K10.1, OR2A3P, CTD-2593A12.2, OR4M1, KRTAP20-3, RP11-307N16.7, RP11-697E23.1, MSANTD2P1, SLC6A15, MLLT11, RP11-517B11.6, RP11-737F10.1, NACAD, GAL3ST3, MIPEPP2, VGF, FAM222A,
ABCB9, PLPPR4, OR4A49P, CBLN1, TRAV18, SCRT1, VDAC1P9, RASL11B, AC009161.1, NRN1, ABCD2, RP11-359E7.3, DKK1, KLHL13, MARK1, CHRNB2, SAA4, RP11-19G24.2, MACROH2A2, GRIN1, MAGEB6, B4GALNT1, RP3-389A20.5, C14orf132, APOOP3,
CRABP2, XKR7, PCDHGC4, KCNC1, TMEM198, HSFY1P1, SGIP1, TWIST1, SYT4, LRRTM1, WARS2P1, ADAM23, FEV, HCN2, RP11-1109M24.12, TEAD1, MTND4P27, POPDC3, HOXD8, RAI2, CRMP1, DGKI, PCDHAC2, SEPTIN14P1, NDUFC1,
CDH24, TMEM151B, TRIL, OR5AO1P, GPRIN1, SPATS1, KIF14, DAB2IP, LRRC4B, KRT126P, ATP1A3, JPH4, EDNRA, AC007875.2, EML5, RP4-614C10.4, GREM1, RP11-144C9.1, ISL1, HOXD3, CH17-140K24.8, NCS1, ERVV-2, DBIL5P2, SCARF2,
FERMT2, COL22A1, SHISA3, IL13RA2, CSRNP3, KCNJ8, CACNG4, OFD1P18Y, SCG5, ADH7, PDIA2, WNT6, VANGL2, CAMSAP2, GAL, TRIO, AC104389.31, EFNA2, WFDC13, RP11-746P2.3, SEZ6L2, IGFBP5, GATA3, ACTL6B, PCDHA14,
OR4D5, NCAM1, RP11-170N16.1, DPT, SLC7A2, UNC5A, HR, KIAA0408, MSANTD3-TMEFF1, XPR1, SPRY4, RP11-100G15.10, DBN1, PCDHGC3, GULP1, RP11-346C16.2, KCTD16, AC130360.8, C1QL4, ALCAM, PRIMA1, ZNF536, PODXL2, ANTXR1, PRSS3,
DCHS1, RGS4, RNF112, USP37, ATP2B3, ENAH, CEP44, GNG4, SDC2, MYO1B, CNTN1, DCX, TRAV9-1, SMAD9, TCAF1, RP11-101E19.8, IGKV3OR2-5, RP11-174O3.1, SOX11, CPE, B4GALNT4, RP3-403A15.5, ARHGEF25, PCDHB10, CTD-2358C21.2

Transcription factor: TBX20 (T-box transcription factor 20)
